Set: odorsensory neuron(WBbt:0005839)
Species: Caenorhabditis elegans
Database: WormEnrichr library Anatomic Associations WormBase 2018
Set type: genes associated with an anatomical structure

Genes (221):
ace-2, age-1, aho-3, arr-1, arrd-17, arrd-4, bra-1, C33A12.4, C39D10.5, calf-1, cam-1, cank-26, ceh-13, ceh-36, ceh-37, che-6, che-7, cho-1, cng-2, cng-3, coel-1, crh-1, dac-1, daf-11, daf-2,
daf-25, daf-41, dcar-1, dgk-3, die-1, dkf-1, dkf-2, dpy-14, dsc-1, dyf-11, dyf-2, dyf-3, eat-4, efn-2, egl-19, egl-2, egl-30, egl-4, egl-43, elt-2, fkh-2, flp-19, flp-21, flp-4, fozi-1,
gcy-12, gcy-14, gcy-2, gcy-20, gcy-29, glna-3, glp-1, gpa-1, gpa-11, gpa-13, gpa-14, gpa-15, gpa-2, gpa-3, gpa-5, gpa-6, gpc-1, grk-2, grld-1, hda-3, hda-4, hlh-2, hpl-2, ift-81, ins-1,
ins-22, ins-26, ins-32, ins-35, inx-19, jbts-14, K07C11.10, kap-1, kin-29, kqt-3, kvs-1, lim-4, lin-11, lin-4, lite-1, lst-1, maph-9, mapk-15, mef-2, mgl-3, mir-124, mir-34, mir-71, mks-5, mls-2,
mps-1, mut-7, mxl-3, myrf-1, ncr-1, ncs-1, ncx-4, nhr-36, nhr-67, nhr-79, nlp-1, nlp-15, nlp-3, nlp-57, nlp-7, nlp-9, nphp-1, nphp-4, npr-1, npr-15, npr-2, npr-5, nrde-3, nssp-62, nsy-1,
nsy-4, nsy-7, ntr-1, ntr-2, ocr-1, ocr-2, octr-1, odr-1, odr-10, odr-3, odr-4, odr-7, odr-8, oig-8, olrn-1, osm-10, osm-3, osm-9, pef-1, peli-1, pgp-2, pitp-1, pkc-1, pkc-2, plc-1,
pnc-1, qui-1, R102.2, rgs-3, riok-1, selt-1.1, selt-1.2, ser-1, ser-3, ser-5, ser-6, shn-1, slo-1, slo-2, sox-2, spin-3, sra-13, sra-17, sra-6, srab-1, srab-16, srab-24, srab-4, srab-9, srd-16,
srd-17, srd-23, sre-4, srh-10, srh-18, srh-74, sri-14, srsx-3, srt-26, srt-28, srt-29, srt-45, srt-47, srtx-1, sru-38, srv-11, srx-47, srz-1, str-1, str-163, str-199, str-2, str-220, str-44, tax-2,
tax-6, tba-9, tbb-4, tbx-2, tmc-1, trpa-1, ttx-7, tub-1, tyra-2, ugt-56, unc-103, unc-104, unc-17, unc-2, unc-42, unc-43, unc-8, unc-9, vdac-1, wrk-1, Y55D5A.1
